Organism: Homo sapiens
Source: miEAA, miRWalk GO mature

microRNAs (20):
hsa-miR-98-5p, hsa-miR-9-5p, hsa-let-7b-5p, hsa-miR-345-5p, hsa-miR-19a-3p, hsa-miR-16-5p, hsa-miR-134-5p, hsa-miR-7-5p, hsa-miR-27a-3p, hsa-miR-1-3p, hsa-miR-339-5p, hsa-miR-33a-5p, hsa-miR-33b-5p, hsa-miR-335-5p, hsa-miR-615-3p, hsa-miR-23b-3p, hsa-miR-26a-5p, hsa-miR-758-3p, hsa-miR-26b-5p, hsa-miR-125b-5p

microRNA set: GO0033700 phospholipid efflux
